GO term: MAP kinase kinase kinase kinase activity
Species: Xenopus tropicalis
Database: Gene Ontology annotations
Description: Catalysis of the phosphorylation of serine and threonine residues in a mitogen-activated protein kinase kinase kinase (MAPKKK), resulting in activation of MAPKKK. MAPKKK signaling pathways relay, amplify and integrate signals from the plasma membrane to the nucleus in response to a diverse range of extracellular stimuli.
Identifier: GO:0008349
Synonyms: MAP4K activity; MAPKKKK
Parent terms: is a protein serine/threonine kinase activity
Aspect: molecular function
Evidence codes: IBA biological aspect of ancestor; IEA electronic annotation

Genes annotated directly (3):
- map4k3 (mitogen-activated protein kinase kinase kinase kinase 3): enables, IEA; IBA
- map4k1 (mitogen-activated protein kinase kinase kinase kinase 1): enables, IEA; IBA
- map4k5 (mitogen-activated protein kinase kinase kinase kinase 5): enables, IEA; IBA
